17213807-Table1
Homo sapiens, Harmonizome dataset GeneSigDB Published Gene Signatures

Study: PMID:17213807
Link: http://genesigdb.org/genesigdb/signaturedetail.jsp?signatureId=17213807-Table1
Set type: PubMedID
Association: gene-PubMedID associations by PubMedID of publication reporting gene signature
Measurement: association by data aggregation

Genes (36):
MME, RAB27B, ADAMTS13, PPP1R3C, RAB2B, SPARCL1, SPARC, MMP1, MDM2, MAPK15, ITGB2, ARHGEF5, RAB40B, SEMA4F, PRKCB, PPP1R15A, SEMA6D, SEMA3C, TGFBR2, SEMA6A, TP53TG3, DDIT3, MAP3K8, HILPDA, AHR,
KIT, ARHGAP23, ABL2, BBC3, PPP5C, GADD45B, ANKRD11, AHRR, MRRF, SEMA3B, PIK3R1
